Organism: Gallus gallus
Source: miEAA, GO Annotations indirect mature

microRNAs (1):
gga-miR-365-3p

microRNA set: B cell differentiation (GO:0030183)
